# KLF7 (KLF transcription factor 7)

Organism: Homo sapiens
Source: ChEA3 tissue library, retina
Content: genes co-expressed with the factor in samples of this tissue

Co-expressed genes (299):
POU6F2, LRRC55, TFAP2D, XPR1, EBF3, STMN2, SCUBE3, NHLH2, NKAIN1, MLLT11, DCX, HMGCS1, FGFBP3, HMGCR, CTC-278L1.1, AGPAT4, GAB2, SLC18A2, WASF1, C14orf132, ELAVL4, TMEM169, ELAVL2, P2RX3, GAP43,
PGM2L1, ISL1, CHRNB3, IRX2, TUBA1A, RFPL4B, SCHIP1, EBF1, NOVA2, POU2F2, CD24, CNR1, S1PR3, FSTL4, MSANTD3-TMEFF1, STX7, RP11-182J1.14, BCL7A, KLHL1, ONECUT2, FNDC5, NSG1, POU4F2, GAL3ST4, DACH2,
TOX, HS3ST5, ATOH7, GNG2, FAR2, TENM3, FNBP1L, LGR5, VANGL2, KIF5C, CRABP1, NASP, CD200, TMEM121B, TMSB15A, UPF3A, SLIT1, STMN1, GPR161, SEZ6L, ZFTA, CACNG4, SHISA6, KCTD16, SYT7,
NAGK, SESTD1, CCNA1, CALM2, MTND6P21, SLC6A2, MTCYBP21, CBLN2, DNMT3B, ZC3H13, CPNE9, DPYSL5, ADCYAP1, FAM131B, GREB1, ELAVL3, TRIM45, NHLH1, GLI1, NUDT11, HEY1, KIAA0408, ATAT1, MACROH2A2, INSRR,
SERTM2, BHMT, INA, PAX6, RP13-685P2.8, REEP1, ZC2HC1A, EOMES, WSB1, PBX2, TMSB15B, MAP4K4, FOXN4, H2BW2, NCBP3, ONECUT3, MEX3A, GSK3B, VASH2, RIMS3, PLEKHG1, ISLR2, IPMKP1, RAB2B, NCAN,
RNF175, SEPTIN3, KLHL14, NEK3, JAKMIP2, LDLRAD3, SHISA7, DPYSL3, SLC7A3, CCDC112, RBFOX2, CRMP1, NXF4, CUX2, RNF10P1, HMGB3, SMIM18, CEP41, CNIH2, RP11-57G22.1, PTF1A, RUFY2, SIT1, UBTD2, MSL1,
OLFM1, TEKT1, DYNC1I2, TAC1, ADAM11, POU4F1, CHD4, NAA40, ARMCX4, FYN, HCN3, SLC4A8, ZIC2, DLX1, SEC61A2, PTPRO, CPAP, SLIT2, SEMA6A, RP11-385J1.3, HNRNPDL, RAB31, SMAD9, LRFN5, UBXN2B,
TMEM178A, TUBB, TMEM131L, HDAC2, DCC, FRRS1L, ZCCHC18, DRP2, FXYD6, HNRNPA1, MARCKSL1, SCN11A, CNTN2, MSTN, PRRT2, ZNF711, SMAD1, ASXL3, SYT4, ERV3-1, ZNF738, DNAJB5, GTF2IP4, RP11-420K14.3, TRIM71,
GREB1L, POGZ, CALCR, CDH20, POU4F3, ARHGAP21, GRIA2, GALNT8, EPHB1, RP11-166N6.1, ZCCHC12, SBK1, RUNDC3B, MMRN1, CACNA1E, HNRNPA3, GPR173, SYNGAP1, SIX3, RBM17, MAPK8, ADAMTS18, DRAXIN, WDR48, HMGN2P15,
TEX26, SKIDA1, PTCH1, YPEL1, EPHA5, SPAG17, ZNF117, BRINP2, FBN3, PDE7A, STMN4, RP11-551L14.8, DTX4, ACAT2, PLEKHA8, CACNB3, CCL1, LUC7L, SAA3P, PRPH, RP11-599J14.2, RNF24, KCNMB2, LRRN3, RP11-420K14.2,
E2F5, FGF9, DMTF1, MSH5-SAPCD1, TRIM24, TP53I11, RP11-166N6.3, MTATP6P26, GTF2IP1, TUBB2B, SPSB4, ST8SIA2, ZNF697, HNRNPA1L2, TMTC2, CAVIN4, RNPC3, TSTD2, PKIA, GOLGA6L9, LPAR2, R3HDM1, SVBP, ADGRL2, NUAK1,
TENM4, SNCA, RP3-403A15.5, DNAAF9, MSANTD2, ZBTB39, FIGN, NAALAD2, SOX11, CTD-2335O3.2, MYO15A, ZIC3, IKZF4, DNAH10OS, MAGED4, GALP, NOVA1, FERD3L, ZSCAN9, ZHX2, SMARCE1, FAR2P2, ATL1, PRSS46P
